Gene set: MP:0000164 abnormal cartilage development
Species: Mus musculus
Database: Enrichr library MGI Mammalian Phenotype 2017
Set type: genes associated with a phenotype

Genes (47):
- Acan (aggrecan)
- Atp6v1h (ATPase, H+ transporting, lysosomal V1 subunit H)
- Bmp5 (bone morphogenetic protein 5)
- Bmper (BMP-binding endothelial regulator)
- Bmpr1b (bone morphogenetic protein receptor, type 1B)
- Bpnt2 (3'(2'), 5'-bisphosphate nucleotidase 2)
- Cacna1h (calcium channel, voltage-dependent, T type, alpha 1H subunit)
- Ccn2 (cellular communication network factor 2)
- Cnn1 (calponin 1)
- Col12a1 (collagen, type XII, alpha 1)
- Col2a1 (collagen, type II, alpha 1)
- Enpp1 (ectonucleotide pyrophosphatase/phosphodiesterase 1)
- Fgfr1 (fibroblast growth factor receptor 1)
- Fgfr3 (fibroblast growth factor receptor 3)
- Foxc1 (forkhead box C1)
- G6pc1 (glucose-6-phosphatase catalytic subunit 1)
- Gdf5 (growth differentiation factor 5)
- Hapln1 (hyaluronan and proteoglycan link protein 1)
- Hhat (hedgehog acyltransferase)
- Hspg2 (perlecan (heparan sulfate proteoglycan 2))
- Igf2 (insulin-like growth factor 2)
- Ihh (Indian hedgehog)
- Itga10 (integrin, alpha 10)
- Kdm6b (KDM1 lysine (K)-specific demethylase 6B)
- Lmx1b (LIM homeobox transcription factor 1 beta)
- Med31 (mediator complex subunit 31)
- Mia3 (MIA SH3 domain ER export factor 3)
- Mmp13 (matrix metallopeptidase 13)
- Mmp14 (matrix metallopeptidase 14 (membrane-inserted))
- Nabp2 (nucleic acid binding protein 2)
- Nkx3-2 (NK3 homeobox 2)
- Papss2 (3'-phosphoadenosine 5'-phosphosulfate synthase 2)
- Pex7 (peroxisomal biogenesis factor 7)
- Piga (phosphatidylinositol glycan anchor biosynthesis, class A)
- Pkdcc (protein kinase domain containing, cytoplasmic)
- Ccn3 (cellular communication network factor 3)
- Pkd1 (polycystin 1, transient receptor potential channel interacting)
- Pthlh (parathyroid hormone-like peptide)
- Pth (parathyroid hormone)
- Ror2 (receptor tyrosine kinase-like orphan receptor 2)
- Runx2 (runt related transcription factor 2)
- Sec23a (SEC23 homolog A, COPII coat complex component)
- Shh (sonic hedgehog signaling molecule)
- Smpd3 (sphingomyelin phosphodiesterase 3, neutral)
- Sox9 (SRY (sex determining region Y)-box 9)
- Tacc3 (transforming, acidic coiled-coil containing protein 3)
- Tgfbr1 (transforming growth factor, beta receptor I)
